Organism: Mus musculus
Source: Gene Ontology annotations
Aspect: biological process
Evidence codes: IMP mutant phenotype

Genes annotated directly (1):
- Bmpr1a (bone morphogenetic protein receptor, type 1A): involved in, IMP PMID:16037571

GO term: fibrous ring of heart morphogenesis
The developmental process by which a fibrous ring of heart is generated and organized.
Identifier: GO:1905285
Synonyms: anulus fibrosus of heart morphogenesis
Parent terms: is a tissue morphogenesis
